# collateral sprouting

Organism: Gallus gallus
Source: Gene Ontology annotations
Aspect: biological process
Evidence codes: IEA electronic annotation; IMP mutant phenotype

The process in which outgrowths develop from the shafts of existing axons.

Genes annotated directly (3):
- EFNA5 (ephrin A5): involved in, IEA
- NPR2 (natriuretic peptide receptor 2): involved in, IEA
- NTRK2 (neurotrophic receptor tyrosine kinase 2): involved in, IMP (occurs in retinal cell) PMID:19036963

Further genes annotated to more specific terms (1):
COBL

Identifier: GO:0048668
Parent terms: is a developmental cell growth; is a developmental growth involved in morphogenesis; part of axonogenesis
Child terms with annotated genes: collateral sprouting in absence of injury (1)
